Gene list: DCAF8
Species: Homo sapiens
Database: Enrichr library BioPlex 2017
Set type: proteins that physically interact with the named protein or belong to its complex
Resource: http://bioplex.hms.harvard.edu/

Genes (24):
- EPB41L5 (erythrocyte membrane protein band 4.1 like 5)
- LOC81691
- TFB1M (transcription factor B1, mitochondrial)
- INAVA (innate immunity activator)
- CCT2 (chaperonin containing TCP1 subunit 2)
- PDE7A (phosphodiesterase 7A)
- CCT4 (chaperonin containing TCP1 subunit 4)
- GSTK1 (glutathione S-transferase kappa 1)
- METTL8 (methyltransferase 8, tRNA N3-cytidine)
- AMPD2 (adenosine monophosphate deaminase 2)
- CCT3 (chaperonin containing TCP1 subunit 3)
- CCT5 (chaperonin containing TCP1 subunit 5)
- SLC9D1 (solute carrier family 9 member D1)
- ZNF460 (zinc finger protein 460)
- TCP1 (t-complex 1)
- DDB1 (damage specific DNA binding protein 1)
- CCT7 (chaperonin containing TCP1 subunit 7)
- FARP1 (FERM, ARH/RhoGEF and pleckstrin domain protein 1)
- CUL4A (cullin 4A)
- CUL4B (cullin 4B)
- ARHGEF26 (Rho guanine nucleotide exchange factor 26)
- CCT6B (chaperonin containing TCP1 subunit 6B)
- DCAF8L1 (DDB1 and CUL4 associated factor 8 like 1)
- ACAD11 (acyl-CoA dehydrogenase family member 11)
